Organism: Drosophila melanogaster
Source: FlyBase gene groups

Members (11):
- Act42A (Actin 42A)
- Act5C (Actin 5C)
- Bap111
- Bap55
- Bap60
- Brd7-9 (Bromodomain containing 7/9)
- brm (brahma)
- d4 (d4)
- mor (moira)
- osa (osa)
- Snr1 (Snf5-related 1)

Gene group: Brahma associated proteins complex (BAP)
Identifier: FBgg0000281
Parent terms: subgroup of Brahma complexes (BRM)
